# Smooth Muscle Cells

Organism: Homo sapiens
Source: Enrichr library PanglaoDB Augmented 2021
Set type: marker genes of a cell type
Resource: https://panglaodb.se/

Genes (169):
ABCA8, ACKR3, ACTA2, ACTC1, ACTG2, ADAM33, ADAMDEC1, ADAMTS5, ADAMTSL1, ADGRL4, AKT2, ANGPT1, ANGPTL2, ANKRD1, AOC3, AQP1, BGN, C1QTNF5, C1R, C1S, CALD1, CCDC80, CDH11, CLEC14A, CNN1,
COL12A1, COL14A1, COL15A1, COL16A1, COL1A1, COL1A2, COL3A1, COL4A1, COL4A2, COL5A1, COL5A2, COL6A3, COX7A1, CRABP1, CRYAB, CXCL12, DAAM2, DCN, DDR2, DES, DKK3, DMPK, DPT, EDNRA, EFEMP2,
EHD2, ELN, FABP4, FAS, FBLN2, FBLN5, FBN1, FBXL7, FHL2, FIBIN, FMOD, FNDC1, FSTL1, GJA4, GJC1, HEXIM1, HHIP, HSPB2, HSPB2-C11orf52, HSPB6, HSPB7, HTRA1, IGFBP5, IRAG1, ISLR,
ITGA1, ITGA8, ITGA9, JPH2, KAT2B, KCNAB1, KCNMB1, KIF1C, LAMA2, LAMA4, LAMB2, LDB2, LGR6, LMO7, LMOD1, LOX, LUM, MAP3K7CL, MEDAG, MFAP4, MFAP5, MMP2, MRGPRF, MSRB3, MUSTN1,
MXRA5, MYH11, MYH6, MYL9, MYLK, MYLK4, MYOCD, NEXN, NF2, NID2, NOTCH3, NOX4, NRP2, OBSCN, OGN, OLFML3, OTUD1, PAMR1, PCDH18, PCP4L1, PDE4DIP, PDGFD, PDGFRA, PDGFRB, PHLDB1,
PLN, PLSCR4, PODN, POSTN, PPP1R3C, PRKG1, PRRX1, PRXL2C, RASL12, RBPMS2, RGS5, RPRM, RRAD, SEC24D, SGCD, SH3BGR, SLC38A11, SLIT3, SMOC1, SMTN, SNCG, SOD3, SPEG, SPON2, SSPN,
SULF1, SVEP1, SYNPO, SYNPO2, TAGLN, TCF21, TEK, THBS2, THY1, TIMP3, TMEM47, TNS1, TNS2, TPM1, TPM2, VASN, WFDC1, WWP2, ZBTB44
